# Endochondral Ossification

Organism: Homo sapiens
Source: miEAA, miRPathDB WikiPathways mature

microRNAs (71):
- hsa-miR-1-3p
- hsa-miR-100-5p
- hsa-miR-101-3p
- hsa-miR-125b-1-3p
- hsa-miR-126-3p
- hsa-miR-1269a
- hsa-miR-1269b
- hsa-miR-1288-3p
- hsa-miR-1305
- hsa-miR-132-3p
- hsa-miR-133a-3p
- hsa-miR-133a-5p
- hsa-miR-133b
- hsa-miR-140-5p
- hsa-miR-142-5p
- hsa-miR-143-3p
- hsa-miR-145-5p
- hsa-miR-152-3p
- hsa-miR-155-5p
- hsa-miR-182-3p
- hsa-miR-185-5p
- hsa-miR-196b-5p
- hsa-miR-199a-3p
- hsa-miR-199a-5p
- hsa-miR-19a-3p
- hsa-miR-19b-3p
- hsa-miR-200b-3p
- hsa-miR-200c-3p
- hsa-miR-203a-3p
- hsa-miR-206
- hsa-miR-21-5p
- hsa-miR-22-3p
- hsa-miR-223-3p
- hsa-miR-28-5p
- hsa-miR-29a-3p
- hsa-miR-29b-3p
- hsa-miR-302a-5p
- hsa-miR-3191-5p
- hsa-miR-3617-3p
- hsa-miR-3690
- hsa-miR-378a-3p
- hsa-miR-378b
- hsa-miR-378c
- hsa-miR-378d
- hsa-miR-378e
- hsa-miR-378f
- hsa-miR-378h
- hsa-miR-378i
- hsa-miR-422a
- hsa-miR-429
- hsa-miR-4515
- hsa-miR-451a
- hsa-miR-4521
- hsa-miR-4689
- hsa-miR-4704-5p
- hsa-miR-4740-5p
- hsa-miR-495-3p
- hsa-miR-518c-5p
- hsa-miR-615-5p
- hsa-miR-619-3p
- hsa-miR-6759-5p
- hsa-miR-6764-3p
- hsa-miR-6765-5p
- hsa-miR-6793-5p
- hsa-miR-6824-3p
- hsa-miR-7-1-3p
- hsa-miR-7161-3p
- hsa-miR-892b
- hsa-miR-9-3p
- hsa-miR-933
- hsa-miR-96-5p
